Organism: Homo sapiens
Source: GenCC gene-disease validity submissions

Genes (1):
- MYLK (myosin light chain kinase): strong (autosomal recessive, G2P) PMID:28602422

Disease: megacystis-microcolon-intestinal hypoperistalsis syndrome 1
Identifier: MONDO:0100354
